Set: abnormal renal filtration
Species: Mus musculus (genes given as human orthologs)
Database: Harmonizome dataset MPO Gene-Phenotype Associations
Description: any anomaly in the renal system process in which fluid circulating through the body is filtered through a barrier system (Mammalian Phenotype Ontology, MP_0013285)
Link: http://www.informatics.jax.org/searches/Phat.cgi?id=MP:0013285
Set type: phenotype
Association: gene-phenotype associations from phenotyping studies of knockout mice
Measurement: association by various assays depending on phenotype

Genes (44):
- ADCY6 (adenylate cyclase 6)
- ADM (adrenomedullin)
- AGT (angiotensinogen)
- AGXT (alanine--glyoxylate aminotransferase)
- APRT (adenine phosphoribosyltransferase)
- ARHGDIA (Rho GDP dissociation inhibitor alpha)
- ASL (argininosuccinate lyase)
- BRAF (B-Raf proto-oncogene, serine/threonine kinase)
- COL4A3 (collagen type IV alpha 3 chain)
- CRIM1 (cysteine rich transmembrane BMP regulator 1)
- CYBB (cytochrome b-245 beta chain)
- FXYD4 (FXYD domain containing ion transport regulator 4)
- GRM1 (glutamate metabotropic receptor 1)
- GUCA2B (guanylate cyclase activator 2B)
- HNF1A (HNF1 homeobox A)
- HP (haptoglobin)
- INS (insulin)
- KCNJ1 (potassium inwardly rectifying channel subfamily J member 1)
- KCNK5 (potassium two pore domain channel subfamily K member 5)
- KCNMB1 (potassium calcium-activated channel subfamily M regulatory beta subunit 1)
- LAMB2 (laminin subunit beta 2)
- LEPR (leptin receptor)
- LGMN (legumain)
- LIN7C (lin-7 cell polarity scaffold C)
- MAS1 (MAS1 proto-oncogene, G protein-coupled receptor)
- MYO1E (myosin IE)
- PARP1 (poly(ADP-ribose) polymerase 1)
- PIK3C2A (phosphatidylinositol-4-phosphate 3-kinase catalytic subunit type 2 alpha)
- PTGS1 (prostaglandin-endoperoxide synthase 1)
- PTGS2 (prostaglandin-endoperoxide synthase 2)
- PTPRO (protein tyrosine phosphatase receptor type O)
- REN (renin)
- SERPINC1 (serpin family C member 1)
- SGK1 (serum/glucocorticoid regulated kinase 1)
- SLC12A1 (solute carrier family 12 member 1)
- SLC14A1 (solute carrier family 14 member 1 (Kidd blood group))
- SLC23A1 (solute carrier family 23 member 1)
- SLC4A1 (solute carrier family 4 member 1 (Diego blood group))
- SLC4A5 (solute carrier family 4 member 5)
- SLC5A2 (solute carrier family 5 member 2)
- UMOD (uromodulin)
- VAV2 (vav guanine nucleotide exchange factor 2)
- VAV3 (vav guanine nucleotide exchange factor 3)
- VEGFA (vascular endothelial growth factor A)
